Gene set: protein localization to organelle (GO:0033365)
Species: Danio rerio
Database: FishEnrichr library GO Biological Process 2018
Set type: genes annotated to a Gene Ontology biological process

Genes (23):
arf6a, arfrp1, arl1, arl6, bbs1, cdh23, get4, ift122, ift20, lhfpl5a, myo7aa, rpa1, si:dkey-220f10, snx10a, ttc21a, ttc21b, tub, tulp1a, tulp1b, tulp3, tulp4a, tulp4b, wdr35
